Organism: Homo sapiens
Source: Gene Ontology annotations
Aspect: biological process
Evidence codes: IBA biological aspect of ancestor; IDA direct assay; IEA electronic annotation; IMP mutant phenotype; ISS sequence or structural similarity

Genes annotated directly (15):
- DMD (dystrophin): involved in, IEA
- DUSP29 (dual specificity phosphatase 29): involved in, ISS; IEA
- FBXO40 (F-box protein 40): involved in, IEA; ISS PMID:17928169
- GLMN (glomulin): involved in, IMP PMID:11845407
- HDGFL2 (HDGF like 2): involved in, IMP PMID:32459350; IEA
- LBX2 (ladybird homeobox 2): involved in, ISS
- MYOD1 (myogenic differentiation 1): involved in, IEA
- MYOG (myogenin): involved in, IEA
- NINJ1 (ninjurin 1): involved in, ISS
- RORA (RAR related orphan receptor A): involved in, IMP PMID:9862959
- SEMA4C (semaphorin 4C): involved in, IDA PMID:17498836; IEA
- SPEG (striated muscle enriched protein kinase): involved in, IBA
- SYNE1 (spectrin repeat containing nuclear envelope protein 1): involved in, IDA PMID:11792814
- WNT5B (Wnt family member 5B): involved in, ISS
- ZNHIT1 (zinc finger HIT-type containing 1): involved in, IMP PMID:20473270

Further genes annotated to more specific terms (190):
ACTA1, ACTC1, ACTN1, ACTN2, ACTN3, ACTN4, ACVR1, ADAM12, ADAMTS15, ADAMTS5, ADGRB3, ADM, ADPRHL1, AKAP13, ALPK2, ALPK3, ANK2, ANKRD1, APLNR, ASB2, AVPR1A, BIN1, BMP10, BMP2, BMP4,
BMPR1A, CACNA1H, CACYBP, CALR, CAPN3, CARMN, CASP3, CASP7, CASQ1, CASQ2, CAV2, CAV3, CBY1, CCNB1, CD81, CD9, CDK1, CFLAR, CHRNB1, CHUK, CNTNAP1, COL6A1, CSRP1, CSRP2, CSRP3,
CXADR, DAG1, DOCK1, DOCK2, DOCK5, EDNRA, EDNRB, EFEMP2, ENG, ERVFRD-1, ERVW-1, FER1L5, FHL2, FHOD3, FLII, FLNC, GATA4, GATA6, GREM1, HES1, HEY2, IGF1, IRX3, ISL1, ITGA8,
ITGB1, KCNH1, KDM1A, KDM6B, KLHL40, KLHL41, KRT19, KRT8, LMOD1, LMOD2, LMOD3, LRRC10, MAML1, MEF2A, MEF2C, MEGF10, MEIS1, MESP1, MIR145, MIR195, MIR199A1, MIR19B1, MIR23A, MIR24-1, MRTFA,
MRTFB, MTLN, MYBPC1, MYBPC2, MYBPC3, MYBPH, MYEF2, MYF5, MYF6, MYH11, MYH3, MYH6, MYL2, MYL9, MYLK3, MYMK, MYMX, MYOCD, MYOM1, MYOM2, MYOM3, MYORG, MYOZ1, MYOZ2, MYOZ3,
MYPN, NEB, NEBL, NEURL2, NKX2-5, NKX2-6, NOS1, NOTCH1, NPHS1, NPPA, NRAP, NRG1, OBSCN, OBSL1, PDGFRA, PDGFRB, PDLIM5, PGM5, PLEC, POPDC1, POPDC2, POPDC3, PPP3CA, PPP3CB, PRICKLE1,
PROX1, PTGFRN, QKI, RAMP2, RYR1, SCUBE1, SCUBE2, SCUBE3, SDC1, SELENON, SGCZ, SHOX2, SIK1, SIRT6, SIX4, SKI, SLC8A1, SORBS2, SORT1, SYNPO2L, TBX1, TBX18, TBX2, TBX3, TBX5,
TCAP, TMEM182, TMOD1, TMOD2, TMOD3, TMOD4, TNNT1, TNNT2, TNNT3, TPM1, TTN, VEGFA, WDR1, WNT3A, WT1

GO term: muscle cell differentiation
The process in which a relatively unspecialized cell acquires specialized features of a muscle cell.
Identifier: GO:0042692
Parent terms: is a cell differentiation; part of muscle structure development
Child terms with annotated genes: muscle cell fate commitment (14); smooth muscle cell differentiation (21); striated muscle cell differentiation (157); muscle cell development (130)
